Gene set: EPHB1
Species: Homo sapiens
Database: Harmonizome dataset KEA Substrates of Kinases
Description: EPH receptor B1. Ephrin receptors and their ligands, the ephrins, mediate numerous developmental processes, particularly in the nervous system. Based on their structures and sequence relationships, ephrins are divided into the ephrin-A (EFNA) class, which are anchored to the membrane by a glycosylphosphatidylinositol linkage, and the ephrin-B (EFNB) class, which are transmembrane proteins. The Eph family of receptors are divided into 2 groups based on the similarity of their extracellular domain sequences and their affinities for binding ephrin-A and ephrin-B ligands. Ephrin receptors make up the largest subgroup of the receptor tyrosine kinase (RTK) family. The protein encoded by this gene is a receptor for ephrin-B family members. [provided by RefSeq, Jul 2008] (NCBI Entrez Gene Database, 2047)
Link: http://www.ncbi.nlm.nih.gov/gene/2047
Set type: kinase
Association: substrate-kinase associations from low-throughput or high-throughput phosphoproteomics data
Measurement: association by data aggregation

Genes (3):
- EPHB1 (EPH receptor B1)
- PXN (paxillin)
- STAT3 (signal transducer and activator of transcription 3)
